Organism: Homo sapiens
Source: ChEA3 tissue library, adipose
Content: genes co-expressed with the factor in samples of this tissue

Co-expressed genes (300):
RP1-107N3.2, RP4-775C13.3, COX6CP18, HCG19P, MED15P8, RP11-79J24.1, CH507-254M2.6, RPL7AP61, RP11-138C24.2, CTD-2218K11.3, RP11-93H12.3, NTF6G, RP1-169P22.2, RP11-512G4.1, FGFR3P5, RP5-884M20.4, POU5F1P2, AC134915.1, AC005588.2, PRAMEF27, RP11-388E23.3, MRPL57P7, RP4-657M3.2, KRTAP6-3, RP11-989E6.1,
RP11-427P5.2, GPR32P1, MTND4LP24, OR10G9, OR8J2, RP11-656A10.1, CLUHP11, RP11-72M10.7, IGLVIV-53, CTD-2616J11.15, RP11-21C4.5, AP006288.1, RP11-1267H10.1, CT47B1, OR9L1P, CYCSP6, KATNBL1P1, RP11-480G7.3, LYPLA1P2, ARL2BPP7, FTLP13, SFTPA3P, MTND3P24, ZNF646P1, ATP5MC1P1,
AKAP8P1, RP11-421N10.1, RP11-702L6.1, RP11-89M20.1, RP11-19H6.1, QTRT1P1, OR4X1, IGLVIV-64, CXorf51A, RP11-149P14.1, Z84721.4, COX6B1P1, AC024361.1, IFNA10, FGFR3P6, OR5BM1P, RP1-154J13.2, VN1R65P, RP11-178C3.7, RP11-775E10.1, MAGEB1, SS18L2P1, RP11-586K12.5, RP11-362M19.1, RP11-313I2.8,
CTD-2151A2.3, RP11-529A4.15, BNIP3P35, RNF10P1, MROH4P, RP11-483E23.3, OR4G11P, RP11-552J9.14, AP000859.4, RP11-167P23.4, XTBD1P1, CYP4F44P, RP11-578F21.13, DLGAP5P1, SMC4P1, BORCS8P1, IGHD3OR15-3A, IGHD3OR15-3B, COL11A2P1, RP1-142F18.2, IGLVV-66, RP11-10F11.3, RP11-325K19.6, RPS17P11, OR4A43P,
IGLVIV-59, RPP40P2, CYP4F27P, RP11-404J24.1, AP000435.3, TRAV31, PIGPP3, RP11-737G21.1, RP11-573C10.1, RP11-313C15.2, CBX1P5, RP11-19P22.7, TRAJ52, LARP7P3, OR7E156P, AC004062.2, MCRIP2P2, OR51T1, RP11-15J23.1, RP11-476J6.1, CST13P, AC009518.3, SNRPCP8, AC016908.1, RP11-291O7.1,
FGF3, MTND2P25, RPL37P21, USP9YP12, USP9YP27, FTH1P9, RP13-77O11.8, SSX15P, FAM166AP2, ABCF2P2, NEK4P3, CH17-60O17.6, KRTAP10-8, SURF6P1, RP11-450H5.4, RP11-395G17.1, OR5M2P, RP11-1113C11.2, GUSBP10, RP11-715L17.1, CTC-457E21.7, RP11-392L5.2, RP4-663N10.3, OR2Y1, RP11-379J13.1,
RPS17P17, RP11-192I24.1, RP11-541G7.4, MTCYBP9, LRRC34P2, RP11-414H17.2, CTD-2007F2.1, OR9M1P, RP11-758M4.3, RP11-75N20.2, AARS1P1, ABC8-43014700C16.1, AC005042.1, AC006335.10, AC006499.9, AC007322.3, AC007322.5, AC007742.3, AC008622.1, AC009121.1, LINC03052, AC010086.5, AC010141.8, AC010154.2, AC010518.3,
AC011380.1, AC012363.1, AC016734.1, AC017019.1, AC018902.1, AC022210.1, AC026449.1, AC055866.1, AC063956.1, AC063956.2, AC069157.1, AC069499.1, AC073130.2, AC087651.1, AC091304.1, AC097463.2, AC098784.1, AC104581.1, AC105009.1, AC126407.1, AC127391.3, AF196972.10, AL049872.1, AL133475.1, AL135842.1,
AL138751.1, AL158839.1, AL162426.1, AL356135.1, AP000350.7, AP001506.1, AP001888.1, BTG4P1, CDY12P, CDY13P, CDY15P, CDY19P, CDY8P, CH17-184J24.2, CH17-184J24.3, CH17-184J24.4, CH17-184J24.5, CH17-220P3.1, CH17-220P3.2, CH17-220P3.3, CH17-223I5.1, CH17-223I5.7, CLUHP2, COX6CP8, CR759815.1,
CR847794.1, CT476828.1, CT476828.10, CT476828.12, CT476828.13, CT476828.14, CT476828.15, CT476828.16, CT476828.17, CT476828.18, CT476828.19, CT476828.2, CT476828.23, CT476828.24, CT476828.25, CT476828.3, CT476828.4, CT476828.6, CT476828.7, CT476828.8, CT476828.9, CT47A10, CT47A2, CT47A3, CT47A4,
CT47A5, CT47A6, CT47A8, CT47A9, CTA-125H2.3, CTD-2031P19.4, CTD-2057D4.2, CTD-2194M22.1, CTD-2230M5.1, CTD-2526A2.6, CTD-3216D2.4, CU104787.1, DASS-23B5.2, DAZ3, DEFB105B, DEFB106B, DEFB113, DEFB117, DNAJC19P3, DNM1P30, DUX4L10, DUX4L11, DUX4L12, DUX4L14, DUX4L15,
DUX4L21, DBET, FABP5P13, FCF1P9, GNG5P1, GS1-309P15.3, GU182338.2, GU182343.7, GU182353.5, GU182354.3, GU182354.5, GU182355.5, GU182358.3, GU182360.3, HLA-N, HSFY6P, HSFY7P, HSFY8P, IGHD1-1, IGHD1-14, IGHD1-20, IGHD1-26, IGHD1-7, IGHD1OR15-1A, IGHD1OR15-1B

Transcription factor: HES3 (hes family bHLH transcription factor 3)
